G1/S transition of mitotic cell cycle
Candida albicans SC5314, Gene Ontology annotations

The mitotic cell cycle transition by which a cell in G1 commits to S phase. The process begins with the build up of G1 cyclin-dependent kinase (G1 CDK), resulting in the activation of transcription of G1 cyclins. The process ends with the positive feedback of the G1 cyclins on the G1 CDK which commits the cell to S phase, in which DNA replication is initiated.

Identifier: GO:0000082
Parent terms: is a mitotic cell cycle phase transition; is a cell cycle G1/S phase transition
Aspect: biological process
Evidence codes: IBA biological aspect of ancestor; IDA direct assay; IEA electronic annotation; IEP expression pattern; IGI genetic interaction; IMP mutant phenotype

Genes annotated directly (9):
- CCN1 (Ccn1p): acts upstream of or within, IMP PMID:10330142; IEP PMID:10330142 | involved in, IBA
- CDC28 (cyclin-dependent serine/threonine-protein kinase): acts upstream of or within, IDA PMID:8654974; IEA
- CDC4 (SCF ubiquitin ligase complex subunit): acts upstream of or within, IGI with SGD:S000001885 PMID:16228290
- CDC7 (serine/threonine protein kinase): acts upstream of or within, IEA
- CLN3 (cyclin): acts upstream of or within, IEP PMID:10330142 | involved in, IBA
- GRR1 (SCF ubiquitin ligase complex subunit): acts upstream of or within, IGI with CGD:CAL0002632, CGD:CAL0003199 PMID:16987179
- MBP1 (transcription factor): acts upstream of or within, IMP PMID:21257795; IGI with CGD:CAL0000174900 PMID:21257795
- SWI4 (SBF complex DNA-binding subunit): acts upstream of or within, IMP PMID:21257795; IGI with CGD:CAL0000183437, CGD:CAL0000186541 PMID:21257795
- SWI6 (transcriptional regulator): acts upstream of or within, IMP PMID:21257795; IGI with CGD:CAL0000174900 PMID:21257795; IEA

Genes annotated directly: involved in, IBA (4):
CLB4, PPH21, CLB2, SIT4
